Organism: Homo sapiens
Source: CellMarker 2.0
Tissue: Testis
Condition: normal

Marker genes (5):
- PRM1 (protamine 1): experiment (PMID 32504559)
- PRM2 (protamine 2): experiment (PMID 32504559)
- SPATA3 (spermatogenesis associated 3): experiment (PMID 32504559)
- TNP1 (transition protein 1): experiment (PMID 32504559)
- TSSK6 (testis specific serine kinase 6): experiment (PMID 32504559)

Cell type: Elongating cell, Testis
Papers: Single-Cell RNA Sequencing of Human, Macaque, and Mouse Testes Uncovers Conserved and Divergent Features of Mammalian Spermatogenesis. Developmental cell 2020 (PMID 32504559)
